GO term: purine-nucleoside phosphorylase activity
Species: Xenopus tropicalis
Database: Gene Ontology annotations
Description: Catalysis of the reaction: purine nucleoside + phosphate = purine + alpha-D-ribose 1-phosphate.
Identifier: GO:0004731
Parent terms: is a pentosyltransferase activity
Child terms with annotated genes: S-methyl-5-thioadenosine phosphorylase activity (2)
Aspect: molecular function
Evidence codes: IBA biological aspect of ancestor; IEA electronic annotation

Genes annotated directly (2):
- lacc1 (laccase (multicopper oxidoreductase) domain containing 1): enables, IEA
- pnp (purine nucleoside phosphorylase): enables, IEA; IBA

Further genes annotated to more specific terms (1):
mtap
